Compound: PDGFR-IN-1
Species: Homo sapiens
Database: Probes & Drugs

Targets (6):
- ALK (ALK receptor tyrosine kinase): biochemical pActivity 8.3
- FGFR2 (fibroblast growth factor receptor 2): biochemical pActivity 7.57
- IKBKB (inhibitor of nuclear factor kappa B kinase subunit beta): biochemical pActivity 6.16
- JAK1 (Janus kinase 1): biochemical pActivity 8.11
- PDGFRA (platelet derived growth factor receptor alpha): biochemical pActivity 8.62
- PDGFRB (platelet derived growth factor receptor beta): biochemical pActivity 9.05
